Compounds and their targets, DrugCentral
Organism: Homo sapiens

netarsudil: ROCK1 (inhibitor; pIC50 7.49; kinase); ROCK2 (inhibitor; mechanism of action; pKi 8.377; kinase)
dantrolene: RYR1 (antagonist; mechanism of action; pKi 6.757; ion channel); RYR3 (antagonist; mechanism of action; ion channel); CISD1 (pKi 5.68; unclassified)
chloroprocaine: SCN10A (blocker; mechanism of action; ion channel)
phenacemide: SCN1A (blocker; ion channel)
prilocaine: SCN1A (blocker; mechanism of action; pIC50 4.27; ion channel); SCN2A (blocker; mechanism of action; pIC50 4.27; ion channel); SCN3A (blocker; mechanism of action; pIC50 4.27; ion channel)
articaine: SCN1A (blocker; mechanism of action; pIC50 4.29; ion channel); SCN2A (blocker; mechanism of action; pIC50 4.29; ion channel); SCN3A (blocker; mechanism of action; pIC50 4.29; ion channel)
propoxycaine: SCN1A (blocker; mechanism of action; pIC50 4.62; ion channel); SCN2A (blocker; mechanism of action; pIC50 4.62; ion channel); SCN3A (blocker; mechanism of action; pIC50 4.62; ion channel)
hexylcaine: SCN1A (blocker; mechanism of action; pIC50 5.15; ion channel); SCN2A (blocker; mechanism of action; pIC50 5.15; ion channel); SCN3A (blocker; mechanism of action; pIC50 5.15; ion channel)
butethamine: SCN1A (pIC50 4.26; ion channel); SCN2A (pIC50 4.26; ion channel); SCN3A (pIC50 4.26; ion channel)
parethoxycaine: SCN1A (pIC50 4.62; ion channel); SCN2A (pIC50 4.62; ion channel); SCN3A (pIC50 4.62; ion channel)
meprylcaine: SCN1A (pIC50 5.12; ion channel); SCN2A (pIC50 5.12; ion channel); SCN3A (pIC50 5.12; ion channel)
gallopamil: SCN1A (pIC50 5.44; ion channel); SCN2A (pIC50 5.44; ion channel); SCN3A (pIC50 5.44; ion channel)
quinisocaine: SCN1A (pIC50 5.47; ion channel); SCN2A (pIC50 5.47; ion channel); SCN3A (pIC50 5.47; ion channel)
butacaine: SCN1A (pIC50 5.57; ion channel); SCN2A (pIC50 5.57; ion channel); SCN3A (pIC50 5.57; ion channel)
oxetacaine: SCN1A (pIC50 5.64; ion channel); SCN2A (pIC50 5.64; ion channel); SCN3A (pIC50 5.64; ion channel)
phenacaine: SCN1A (pIC50 5.77; ion channel); SCN2A (pIC50 5.77; ion channel); SCN3A (pIC50 5.77; ion channel)
cyclomethycaine: SCN1A (pIC50 5.7; ion channel); SCN2A (pIC50 5.7; ion channel); SCN3A (pIC50 5.7; ion channel)
hexobendine: SCN1A (pIC50 5.85; ion channel); SCN2A (pIC50 5.85; ion channel); SCN3A (pIC50 5.85; ion channel)
diperodon: SCN1A (pIC50 5.89; ion channel); SCN2A (pIC50 5.89; ion channel); SCN3A (pIC50 5.89; ion channel)
prenylamine: SCN1A (pIC50 6.52; ion channel); SCN2A (pIC50 6.52; ion channel); SCN3A (pIC50 6.52; ion channel)
fosphenytoin: SCN5A (blocker; mechanism of action; ion channel)
indecainide: SCN5A (blocker; mechanism of action; ion channel)
moracizine: SCN5A (blocker; mechanism of action; ion channel)
oxcarbazepine: SCN5A (blocker; mechanism of action; ion channel)
ranolazine: SCN5A (blocker; mechanism of action; pIC50 5.17; ion channel); KCNH2 (pIC50 4.921; ion channel); ABCB1 (transporter)
benzonatate: SCN5A (ion channel)
pirmenol: SCN5A (ion channel)
dextropropoxyphene: SCN5A (ion channel); OPRM1 (agonist; mechanism of action; gpcr); GRIN3A (pIC50 5.301; ion channel)
safinamide: SCN9A (pIC50 4.48; ion channel); MAOA (pIC50 4.35; enzyme); MAOB (inhibitor; mechanism of action; pKi 6.347; enzyme)
secretin human: SCTR (agonist; mechanism of action; pEC50 9.7; gpcr)
crizanlizumab: SELP (inhibitor; mechanism of action; pIC50 5.59; adhesion)
pregnenolone succinate: SERPINA6 (pKi 5.23; secreted); SHBG (pKd 7.15; secreted); G6PD (pIC50 4.09; enzyme)
prasterone: SERPINA6 (pKi 5; secreted); SHBG (pKd 7.84; secreted); G6PD (pKi 5.21; enzyme)
fondaparinux: SERPINC1 (activator; mechanism of action; pKd 7.49; secreted)
heparin: SERPINC1 (activator; mechanism of action; pKd 7.85; secreted)
enoxaparin sodium: SERPINC1 (activator; mechanism of action; secreted)
fendosal: SERPINE1 (inhibitor; pIC50 4.824; secreted)
anecortave: SERPINE1 (secreted)
pimethixene: SETD7 (pIC50 5.37; enzyme)
gestrinone: SHBG (pKd 8.11; secreted)
